Anoxia-Ischemia, Brain
Homo sapiens, DisGeNET, curated associations

UMLS: C0752306
Class: Disease or Syndrome

Associated genes (5):
- HIF1A (hypoxia inducible factor 1 subunit alpha): score 0.30; CTD; 1 papers
- IRAK1 (interleukin 1 receptor associated kinase 1): score 0.30; CTD; 1 papers
- NOS2 (nitric oxide synthase 2): score 0.30; CTD; 1 papers
- VEGFA (vascular endothelial growth factor A): score 0.30; CTD; 1 papers
- IRAK4 (interleukin 1 receptor associated kinase 4): score 0.30; CTD; 1 papers
